# regulation of fibroblast apoptotic process

Organism: Bos taurus
Source: Gene Ontology annotations
Aspect: biological process
Evidence codes: ISS sequence or structural similarity

Any process that modulates the frequency, rate or extent of fibroblast apoptotic process.

Genes annotated directly (1):
- IER3IP1 (immediate early response 3 interacting protein 1): involved in, ISS

Further genes annotated to more specific terms (6):
A0AAF6ZDH4, BCL2L11, BTG1, STK17A, STK17B, TP63

Identifier: GO:2000269
Parent terms: is a regulation of apoptotic process
Regulates: regulates fibroblast apoptotic process
Child terms with annotated genes: negative regulation of fibroblast apoptotic process (1); positive regulation of fibroblast apoptotic process (6)
